# leflunomide CTD 00002026

Organism: Homo sapiens
Source: Enrichr library DSigDB
Set type: genes related to a drug: targets, kinase assay hits, perturbation signatures and literature links
Resource: http://tanlab.ucdenver.edu/DSigDB/DSigDBv1.0/

Genes (25):
AHR, ATAD5, CASP3, CCL26, CYP1A2, CYP3A4, DHODH, DRD1, DRD2, HSPB1, HTT, IL1B, IL4, MMP14, NFE2L2, NOS2, NR0B1, RAB9A, SENP6, SENP7, SENP8, SMN1, SMN2, TDP1, UTRN
